# Iron transport

Organism: Homo sapiens
Source: Human Protein Atlas

Genes (17):
STEAP4, SLC40A1, STEAP3, SLC25A28, SLC11A1, LCN2, HFE, SLC11A2, SCARA5, SLC22A17, MELTF, SLC25A37, LTF, FXN, TF, STEAP2, HEPH
